Relations of Homo sapiens C1QBP in MSigDB transcription factor motif sets, through Pathway Commons

C1QBP has its expression controlled by ELK1; MYC.